Organism: Homo sapiens
Source: TFLink, small- and large-scale evidence

Targets (3360):
AAAS, AADAT, AAK1, AAMDC, AANAT, AARS1, AARS2, AARSD1, AATF, ABCA1, ABCA3, ABCA7, ABCB8, ABCC3, ABCF1, ABCF2, ABHD13, ABHD14A-ACY1, ABHD14B, ABHD17A, ABHD18, ABHD2, ABLIM1, ABLIM2, ABT1,
ACAA1, ACAA2, ACAD10, ACAD8, ACADS, ACADSB, ACADVL, ACAP3, ACAT2, ACHE, ACIN1, ACOT8, ACOX3, ACSL3, ACSS2, ACTN1, ACTR5, ACTR6, ACTR8, ACVR1, ACYP1, ACYP2, ADAM11, ADAMTSL5, ADAP1,
ADAR, ADAT1, ADCK2, ADCY9, ADD3, ADGRA3, ADGRE2, ADGRL2, ADHFE1, ADISSP, ADK, ADNP, ADPGK, AFF1, AFF4, AFG1L, AFG2B, AFG3L2, AGBL3, AGBL5, AGPAT1, AGPAT3, AGPAT4, AGPAT5, AGPS,
AHCTF1, AHCYL1, AHCYL2, AIRIM, AJUBA, AK2, AKAP10, AKAP11, AKAP13, AKAP4, AKIP1, AKIRIN1, AKR1A1, AKR1D1, AKT2, AKTIP, ALAD, ALDH1A2, ALDH3A2, ALDH4A1, ALDH6A1, ALDOA, ALG1, ALG11, ALG13,
ALG2, ALG5, ALKBH2, ALKBH5, ALKBH6, ALKBH7, AMD1, ANAPC1, ANAPC2, ANAPC4, ANAPC5, ANGPTL6, ANK3, ANKEF1, ANKFY1, ANKHD1, ANKHD1-EIF4EBP3, ANKK1, ANKMY2, ANKRD13A, ANKRD13C, ANKRD13C-DT, ANKRD13D, ANKRD17, ANKRD18A,
ANKRD22, ANKRD24, ANKRD27, ANKRD40CL, ANKRD46, ANKRD54, ANKS1A, ANKZF1, ANLN, ANP32A, ANP32B, ANXA2, ANXA4, AOAH, AP1AR, AP1G1, AP2M1, AP2S1, AP3D1, AP3M2, AP3S1, AP5Z1, APBB2, APBB3, APEH,
APMAP, APTX, AQP6, ARAP1, ARB2A, AREG, ARF1, ARF3, ARFIP1, ARFIP2, ARHGAP11B, ARHGAP19, ARHGAP26, ARHGAP5, ARHGEF1, ARHGEF19, ARHGEF28, ARHGEF3, ARHGEF38, ARHGEF9, ARID1A, ARID1B, ARID4A, ARID4B, ARL1,
ARL14, ARL5B, ARL6IP1, ARMC1, ARMC2, ARMH4, ARPC5L, ARRDC3, ARRDC4, ARSK, ARV1, ARVCF, ASAH2B, ASAP2, ASB13, ASB8, ASCC1, ASDURF, ASH1L, ASH2L, ASIC1, ASMTL, ASNSD1, ASPH, ASPM,
ASXL1, ATAD2, ATAD3A, ATAD3B, ATAD5, ATE1, ATF1, ATF2, ATF4, ATF6B, ATF7, ATF7-NPFF, ATF7IP, ATF7IP2, ATG10, ATG101, ATG12, ATG16L2, ATG4C, ATG5, ATG9A, ATL2, ATL3, ATM, ATOSB,
ATP10B, ATP10D, ATP5F1B, ATP5MC1, ATP5MJ, ATP5PB, ATP5PO, ATP6AP1, ATP6V0C, ATP6V0D1, ATP6V1C1, ATP6V1D, ATP7B, ATP8A1, ATP8B2, ATP8B3, ATP9A, ATP9B, ATPAF2, ATRAID, ATXN1L, ATXN2, ATXN2L, AVPI1, AXDND1,
AZI2, AZIN2, B3GALNT2, B3GAT3, B3GLCT, B3GNT4, B4GALT2, B4GAT1, B9D1, BAIAP3, BANP, BAP18, BATF, BBS2, BBS4, BBS9, BCAP29, BCAR3, BCAS2, BCAS3, BCAT1, BCAT2, BCCIP, BCKDHA, BCKDHB,
BCL10, BCL2, BCL2L14, BCL2L2, BCL6, BCL7B, BDP1, BECN1, BHLHE40, BHLHE41, BIN3, BIRC2, BIRC3, BIRC5, BKGD, BLOC1S1, BLOC1S2, BLOC1S4, BLVRA, BLVRB, BLZF1, BMAL1, BMERB1, BMP1, BMP7,
BNIP3L, BOD1, BOD1L1, BORCS7, BPGM, BRAF, BRAP, BRCA1, BRD2, BRD3OS, BRF1, BRI3BP, BRIP1, BRIX1, BRMS1L, BRPF1, BRSK1, BTAF1, BTBD18, BTBD8, BTD, BTNL8, BUB1B, BUD13, BUD31,
BZW1, BZW2, C12orf76, C14orf119, C14orf93, C15orf61, C16orf95, C18orf32, C18orf54, C19orf25, C19orf38, C19orf73, C1D, C1orf159, C1orf35, C1orf74, C1QL4, C21orf58, C21orf91, C2CD3, C2CD5, C2orf68, C2orf76, C2orf81, C3orf52,
C4orf33, C4orf36, C6orf89, C7orf57, C8orf44, CA13, CAAP1, CABIN1, CABLES2, CACFD1, CACNA2D4, CACNB3, CACTIN, CACUL1, CALCOCO1, CALCOCO2, CALU, CAMK1, CAMK2D, CAMKMT, CAMSAP2, CAMTA1, CANT1, CANX, CAPN10,
CAPN8, CAPNS1, CAPRIN2, CAPS2, CARD19, CARD8, CARNMT1, CASC3, CASKIN2, CASP10, CASP6, CASP9, CAST, CBFB, CBL, CBX3, CBX4, CBX8, CC2D2B, CCAR2, CCBE1, CCDC12, CCDC121, CCDC124, CCDC125,
CCDC126, CCDC127, CCDC134, CCDC137, CCDC138, CCDC146, CCDC15, CCDC159, CCDC163, CCDC191, CCDC192, CCDC22, CCDC24, CCDC32, CCDC34, CCDC42, CCDC51, CCDC59, CCDC61, CCDC86, CCDC9, CCHCR1, CCL17, CCM2, CCN1,
CCNB1, CCNB1IP1, CCNB2, CCNB3, CCND1, CCND2, CCND3, CCNG2, CCNL2, CCNT1, CCP110, CCSER1, CCT2, CCT3, CCT4, CCT8, CD55, CD72, CDC14B, CDC25C, CDC37L1, CDC42SE1, CDC45, CDC50A, CDC5L,
CDC6, CDC7, CDC73, CDCA2, CDCA5, CDCA7L, CDH1, CDH17, CDH24, CDK1, CDK11B, CDK12, CDK18, CDK2AP2, CDK4, CDK5, CDK5RAP2, CDK5RAP3, CDKL1, CDKL3, CDKN1A, CDKN2C, CDKN2D, CDKN3, CDNF,
CDON, CDPF1, CDR2, CEACAM6, CEACAM7, CEMIP, CEMP1, CENPC, CENPL, CENPO, CENPP, CENPT, CENPU, CEP120, CEP128, CEP131, CEP135, CEP162, CEP170, CEP295, CEP41, CEP68, CEP76, CEP83, CEP89,
CERK, CERS6, CETN2, CFAP184, CFAP20, CFAP210, CFAP43, CFAP69, CFAP70, CFAP96, CFL1, CFLAR, CGB7, CGGBP1, CGRRF1, CHAF1A, CHCHD10, CHCHD6, CHD2, CHD8, CHIT1, CHLSN, CHM, CHMP2A, CHMP4A,
CHMP4B, CHMP7, CHORDC1, CHP1, CHTF18, CHTF8, CIB2, CIC, CIMIP5, CIP2A, CISD3, CISH, CKAP5, CKB, CKLF, CKLF-CMTM1, CKS1B, CLASP1, CLCN5, CLCN6, CLCN7, CLDN7, CLEC2B, CLIC1, CLIC4,
CLIP1, CLK1, CLK2, CLK3, CLPB, CLPP, CLPSL2, CLPTM1, CLPX, CLSTN1, CLTC, CMTR1, CMTR2, CNEP1R1, CNGA1, CNOT1, CNOT4, CNPPD1, CNPY2, CNTLN, CNTN2, COBLL1, COG2, COG3, COG5,
COG7, COIL, COL12A1, COL27A1, COL5A2, COMMD1, COMMD10, COMMD2, COMMD4, COMMD5, COMMD9, COP1, COPE, COPS3, COPS5, COPS7A, COPS7B, COPZ1, COQ10A, COQ2, COQ5, COQ7, CORO1A, COX10, COX11,
COX19, COX4I1, COX6A1, COX6B1, COX7A2L, COX7C, COX8A, COXFA4L3, CP, CPAMD8, CPEB2, CPEB4, CPNE8, CPOX, CPPED1, CPSF2, CPSF3, CRACR2B, CRADD, CRAMP1, CREB3L2, CREBL2, CREBRF, CREM, CRIPAK,
CRTC2, CRY1, CRY2, CRYBG1, CSF1, CSNK1D, CSNK1E, CSNK1G1, CSNK2A1, CSPP1, CSTPP1, CTCF, CTDNEP1, CTDP1, CTDSP2, CTNNA1, CTNNB1, CTNNBL1, CTNND1, CTPS1, CTR9, CTSB, CTSC, CTSL, CTTN,
CUEDC1, CUL2, CUL3, CUL4A, CWC25, CXCL2, CYB561A3, CYB561D1, CYB561D2, CYB5R4, CYB5R5, CYCS, CYP2R1, CYP2S1, CYP4F12, CYP4F3, CYP51A1, CYREN, CYSRT1, CYTH2, CYTIP, CZIB, DAB2IP, DACT3, DAP3,
DAPK3, DARS2, DAZAP2, DBI, DCAF12, DCAF15, DCAF16, DCAF7, DCP1A, DCP1B, DCPH1, DCTN1, DCTN4, DCUN1D3, DCUN1D4, DCXR, DDA1, DDOST, DDX10, DDX19B, DDX21, DDX27, DDX3X, DDX41, DDX43,
DDX49, DDX50, DDX51, DDX55, DECR1, DEDD2, DELE1, DENND1B, DENND2B, DENND3, DENND4A, DENND6A, DEPDC7, DERL3, DERPC, DESI2, DGAT2, DGCR6L, DGCR8, DGKH, DGKZ, DGLUCY, DGUOK, DHDDS, DHODH,
DHPS, DHRS1, DHRS4, DHX16, DHX34, DHX38, DHX8, DIAPH1, DIAPH3, DIP2A, DIP2B, DIS3, DIXDC1, DKC1, DKKL1, DLC1, DLD, DLG4, DLL1, DLST, DLX3, DLX5, DMAC2L, DMAP1, DMRT2,
DMTF1, DMXL2, DNA2, DNAAF10, DNAAF11, DNAAF19, DNAAF3, DNAH6, DNAI1, DNAI3, DNAI7, DNAJB1, DNAJB12, DNAJB9, DNAJC14, DNAJC16, DNAJC19, DNAJC21, DNAJC28, DNAL1, DNM2, DNMBP, DNMT1, DNTTIP2, DOHH,
DOLK, DOLPP1, DONSON, DPCD, DPH2, DPM1, DPP8, DPP9, DPY19L3, DRC10, DRC2, DRC3, DRC9, DRG1, DSCC1, DSE, DST, DTD1, DTNB, DTWD1, DTWD2, DTX4, DUS1L, DUS3L, DUSP10,
DUSP11, DUSP12, DUSP19, DUSP23, DYNC1I2, DYNC2I1, DYNC2I2, DYNLT1, DYNLT3, DYRK1A, DYRK2, DZIP3, E2F1, E2F3, E2F5, E2F6, E4F1, EAF2, EARS2, EBPL, ECH1, ECHDC1, ECI1, ECPAS, EDEM2,
EDN1, EDRF1, EEA1, EED, EEF1A1, EEF1AKMT3, EEF1E1, EEF1E1-BLOC1S5, EEF1G, EEF2, EEPD1, EFEMP1, EFEMP2, EFHB, EFHC1, EFHD1, EFNA1, EFR3B, EFTUD2, EGFR, EGR1, EGR3, EHBP1, EHD1, EHD2,
EID1, EIF2AK3, EIF2AK4, EIF2B2, EIF2B3, EIF2B4, EIF2S1, EIF3E, EIF3F, EIF3H, EIF3K, EIF4A3, EIF4EBP2, EIF4EBP3, EIF4H, EIF6, ELAC2, ELF1, ELMO2, ELMO3, ELOVL1, ELOVL5, ELP3, ELP4, ELP5,
ELP6, EMC1, EMC6, EMC8, EMD, EMG1, EML2, EML6, EMSY, ENC1, ENHO, ENOX2, ENPP1, ENPP3, ENSA, ENTR1, EOLA1, EOLA2, EP300, EPB41L4B, EPHA3, EPHB4, EPN1, EPS8, EPS8L3,
ERAL1, ERAP1, ERBIN, ERCC1, ERCC2, ERCC5, ERCC6L2, EREG, ERGIC2, ERI1, ERI2, ERLIN2, ERP29, ERV3-1, ESCO2, ESR2, ESRP2, ESRRA, ESS2, ESYT2, ETF1, ETFA, ETFRF1, ETHE1, ETS2,
ETV5, ETV6, EWSR1, EXD1, EXD3, EXO1, EXOC2, EXOC4, EXOC6B, EXOC8, EXOSC1, EXOSC2, EXOSC3, EXOSC4, EXOSC5, EXOSC8, EXOSC9, FAAP24, FAF1, FAHD1, FAM107B, FAM110A, FAM117A, FAM117B, FAM120A,
FAM120AOS, FAM131A, FAM135A, FAM156A, FAM168A, FAM187A, FAM204A, FAM219A, FAM220A, FAM222B, FAM227B, FAM47E, FAM53C, FAM81A, FANCA, FANCC, FANCD2, FANCI, FANK1, FAR1, FARSA, FAS, FASN, FASTKD2, FASTKD3,
FASTKD5, FAT3, FBRS, FBXL16, FBXL17, FBXL18, FBXL19, FBXL5, FBXL9P, FBXO16, FBXO22, FBXO24, FBXO25, FBXO33, FBXO34, FBXO45, FBXO5, FBXO6, FBXW8, FCHO1, FCHO2, FDPS, FDXR, FEM1A, FEN1,
FERMT2, FEZ2, FGD4, FGD6, FGF13, FGFR4, FIGNL1, FKBP15, FKBPL, FLAD1, FLCN, FLOT1, FLYWCH2, FMN1, FMNL2, FMNL3, FNBP4, FNDC3B, FNTA, FNTB, FOS, FOSL1, FOSL2, FOXA2, FOXA3,
FOXC2, FOXD1, FOXD3, FOXE1, FOXF1, FOXL1, FOXM1, FOXN2, FOXN3, FOXRED1, FRG1, FRMD5, FRMD6, FRS2, FRY, FRYL, FSIP1, FST, FSTL3, FTO, FUT4, FXR1, FXR2, FXYD5, FYN,
FYRD1, FZD1, FZD6, FZD9, FZR1, G2E3, G3BP2, G6PC3, GAK, GALE, GALNT12, GALNTL5, GALT, GANC, GARNL3, GAS2L3, GATAD2A, GATB, GATM, GBA1, GBF1, GCC1, GCDH, GDAP2, GDF15,
GEMIN6, GET3, GET4, GFER, GFM1, GFOD2, GGA3, GGPS1, GHDC, GHRHR, GID4, GID8, GIGYF2, GIN1, GINS1, GINS2, GINS3, GIPC1, GLCCI1, GLG1, GLI1, GLI3, GLIPR1L2, GLMP, GLO1,
GLRX, GLRX5, GLYCTK, GLYR1, GMDS, GMEB1, GMNN, GMPPA, GNA12, GNAL, GNB2, GNL1, GNPNAT1, GNS, GOLGA3, GOLGA5, GOLGA7, GOLIM4, GOLPH3L, GOLT1B, GON4L, GORAB, GORASP1, GOSR2, GOT2,
GPA33, GPALPP1, GPAM, GPAT3, GPATCH11, GPATCH2L, GPATCH3, GPATCH4, GPATCH8, GPBP1, GPHRA, GPI, GPN1, GPN2, GPN3, GPNMB, GPR108, GPR137C, GPR21, GPRASP3, GPRC5C, GPX1, GRAMD1A, GRB2, GRHPR,
GRIK4, GRK6, GRN, GSK3A, GSTCD, GSTO1, GSTO2, GTF2A1, GTF2B, GTF2H1, GTF2H4, GTF2H5, GTF3C1, GTF3C2, GTF3C6, GTPBP1, GTPBP10, GTPBP2, GTPBP3, GTPBP6, GTSE1, GUCY2C, GVQW3, GXYLT1, GZF1,
H2AC11, H2AC7, H2AX, H2AZ1, H2BC17, H2BC21, H2BC4, H3-3A, H3C1, H4C1, HACD1, HACD3, HACL1, HACL2, HADH, HADHA, HADHB, HAGH, HAPLN2, HARS1, HARS2, HASPIN, HAUS2, HAUS5, HAUS6,
HAUS8, HAX1, HBP1, HDGF, HEATR3, HEATR5B, HEBP2, HECA, HECTD1, HECTD4, HEG1, HELQ, HEMK1, HEMK2, HEPH, HERC1, HERC4, HERC5, HERPUD2, HES6, HEXA, HIBADH, HIF1AN, HIGD2A, HIGD2B,
HIKESHI, HILPDA, HINT1, HINT2, HIP1, HIPK1, HIRIP3, HIVEP3, HJURP, HLA-DMA, HLA-DRA, HLA-E, HLCS, HM13, HMBOX1, HMBS, HMCES, HMGCL, HMGCR, HMOX1, HMOX2, HNF4A, HNMT, HNRNPA2B1, HNRNPAB,
HNRNPC, HNRNPL, HNRNPUL1, HOMER1, HOOK2, HOXA9, HOXB3, HOXB6, HOXB9, HPGD, HPS4, HPS5, HRH1, HSBP1, HSD11B1L, HSD11B2, HSD17B11, HSD17B12, HSD17B4, HSF2, HSPA14, HSPA1A, HSPA1B, HSPA1L, HSPA4,
HSPA9, HSPB6, HSPBP1, HSPD1, HSPE1, HSPE1-MOB4, HTT, HUS1, HYAL2, HYCC1, IARS1, ICAM3, ICMT, ID2, IDH1, IDH3G, IER2, IER3, IER5, IFI6, IFITM1, IFITM5, IFNAR1, IFNGR1, IFT140,
IFT46, IFT52, IFT56, IFT70B, IFTAP, IGF1R, IGFBP3, IK, IKZF5, IL10RA, IL13, IL1B, IL1R2, IL23A, IL5RA, IL6, ILF2, ILF3, ILRUN, IMMP1L, IMPDH2, INAVA, ING2, INIP, INKA1,
INKA2, INO80B, INO80B-WBP1, INO80E, INPP5B, INPP5F, INSIG2, INTS12, INTS14, INTS2, INTS4, INTS6, INTS8, INTS9, IP6K2, IPO11, IPO4, IPO8, IQANK1, IQCB1, IQCK, IQGAP3, IQUB, IREB2, IRF2BP1,
IRF9, IRGQ, ISG15, ISG20L2, ISL2, IST1, ITGA6, ITGA7, ITGAE, ITGAV, ITGB1, ITGB1BP1, ITPK1, JAG1, JAGN1, JARID2, JDP2, JMY, JPT1, JSRP1, JUN, JUNB, KANK3, KANSL2, KANSL3,
KAT5, KAT6A, KAT7, KAT8, KATNA1, KATNB1, KATNBL1, KAZALD1, KBTBD4, KCNAB2, KCNC3, KCNIP2, KCNK1, KCNK6, KCTD14, KCTD15, KCTD3, KCTD7, KCTD9, KDM1A, KDM2B, KDM4B, KDM5C, KDM5D, KDM8,
KDSR, KHDC4, KHDRBS1, KHDRBS3, KIAA0040, KIAA0319, KIAA0319L, KIAA0825, KIAA1191, KIF14, KIF16B, KIF18A, KIF18B, KIF20B, KIF23, KIF3B, KLHDC8B, KLHL12, KLHL22, KLHL23, KLHL25, KLHL26, KLHL9, KMT2A, KNOP1,
KNTC1, KPNA2, KPNA3, KPNB1, KPTN, KRABD2, KRT13, KRT36, KRTCAP2, KRTCAP3, KTI12, KYAT1, L3MBTL2, LAMA3, LAMB3, LAMP1, LAMP3, LAMTOR2, LAMTOR4, LARP1, LARP4, LARS1, LARS2, LASP1, LBR,
LCLAT1, LCMT1, LCORL, LDB1, LDLRAP1, LETMD1, LGALS3BP, LGALS4, LHX1, LIAT1, LIG4, LIMA1, LIMCH1, LIMD1, LIN52, LIN54, LIN7C, LINGO1, LIPE, LIPT1, LMAN1L, LMBR1, LMF2, LMNA, LMNTD2,
LMO7, LMTK2, LOC441493, LONP2, LPAR5, LPCAT1, LRCH4, LRFN4, LRIG1, LRIG2, LRIG3, LRP3, LRP6, LRPAP1, LRRC1, LRRC23, LRRC28, LRRC41, LRRC46, LRRC57, LRRC8A, LRRC8B, LRRCC1, LRRD1, LSM11,
LSM2, LSM8, LTA4H, LTB4R2, LTBP1, LTBR, LTN1, LTO1, LTV1, LUC7L2, LUM, LY6K, LYAR, LYPD5, LYPLAL1, LYRM1, LYRM2, LYRM7, LYSET, LZTS3, MACF1, MACIR, MACO1, MACROD1, MACROD2,
MAD2L1, MAEA, MAF1, MAGI1, MAGIX, MAGOHB, MAIP1, MAML3, MAN1A2, MAN1B1, MANSC1, MAOA, MAP1LC3A, MAP1S, MAP2K1, MAP2K2, MAP3K4, MAP3K5, MAP3K6, MAP3K7, MAP3K9, MAP4, MAP4K1, MAPK10, MAPK6,
MAPK9, MAPKAPK3, MAPKBP1, MAPT, MARCHF3, MARCHF5, MARCHF8, MARCHF9, MARCOL, MARK3, MARS1, MAST4, MATCAP1, MATCAP2, MAU2, MAZ, MB21D2, MBD1, MBD2, MBLAC1, MBP, MBTD1, MC5R, MCCC2, MCF2L,
MCM2, MCM3, MCMDC2, MCOLN3, MCPH1, MCRIP2, MCRS1, MDH1, MDH1B, MDH2, MECP2, MECR, MED11, MED14, MED16, MED18, MED19, MED21, MED23, MED24, MED26, MED6, MED8, MED9, MEF2A,
MEF2D, MEOX1, MET, METAP1, METTL1, METTL13, METTL15, METTL16, METTL17, METTL25, METTL25B, METTL2A, METTL2B, MEX3C, MFN2, MFSD12, MFSD2A, MFSD8, MGAM2, MGAT1, MGME1, MGST3, MIA3, MICAL3, MICOS13,
MIEN1, MIGA2, MISO1, MITD1, MKLN1, MKS1, MLIP, MLLT10, MLLT3, MMACHC, MMP10, MMP11, MMP13, MMP2, MMS19, MMS22L, MOCS2, MOCS3, MOK, MORC2, MORF4L1, MOSPD3, MPDU1, MPHOSPH8, MPHOSPH9,
MPI, MPND, MPZL2, MRM2, MRO, MROH8, MRPL16, MRPL18, MRPL28, MRPL30, MRPL32, MRPL33, MRPL35, MRPL36, MRPL37, MRPL4, MRPL42, MRPL44, MRPL45, MRPL47, MRPL9, MRPS10, MRPS17, MRPS18C, MRPS22,
MRPS24, MRPS27, MRPS28, MRPS31, MRPS7, MRS2, MRTFA, MRTFB, MRTO4, MSH2, MSH5, MSRB2, MST1, MSX2, MTERF1, MTERF4, MTF2, MTFMT, MTFR1, MTFR1L, MTFR2, MTG2, MTHFR, MTHFS, MTIF2,
MTMR12, MTO1, MTOR, MTRFR, MTRR, MTSS1, MTURN, MTUS1, MTX1, MUC13, MUC5AC, MUTYH, MVB12A, MVD, MVK, MXI1, MYBPC1, MYC, MYG1, MYH14, MYH9, MYL11, MYL12A, MYLIP, MYO15B,
MYO19, MYO1E, MYO9B, MYPOP, MYSM1, MZF1, NAA30, NAA35, NAAA, NADK, NADK2, NAE1, NAGPA, NAIF1, NAMPT, NAPRT, NARF, NARS1, NARS2, NAV2, NBPF1, NBPF15, NBR1, NCAPG, NCAPG2,
NCAPH2, NCBP1, NCBP2, NCBP2AS2, NCDN, NCKAP5L, NCLN, NCOA2, NCOA4, NCOA6, NCOA7, NCOR2, NDC1, NDRG2, NDRG3, NDUFA10, NDUFA12, NDUFA2, NDUFA3, NDUFA7, NDUFAF1, NDUFAF8, NDUFB1, NDUFB5, NDUFC2,
NDUFC2-KCTD14, NDUFS3, NDUFS6, NDUFV1, NECAP1, NECTIN3, NEDD4L, NEIL1, NEK2, NEK8, NEK9, NELFA, NELFB, NEMP1, NEO1, NEURL4, NFATC2IP, NFATC4, NFE2L2, NFIB, NFKB2, NFKBIB, NFKBID, NFU1, NFX1,
NFYC, NICN1, NICOL1, NIPA1, NIPAL1, NIPSNAP2, NKX6-1, NLE1, NLN, NMD3, NME7, NMNAT3, NMRAL1, NMRK1, NOA1, NOC4L, NOL10, NOL11, NOL7, NOL8, NOP10, NOP16, NOP2, NOP53, NOP9,
NPAS1, NPAT, NPDC1, NPHP1, NPHP3, NPHP4, NPLOC4, NPM1, NPRL2, NPRL3, NPY2R, NQO2, NR0B2, NR1H2, NR2C2, NR2F2, NR4A2, NRAS, NRBF2, NRDC, NREP, NRP1, NRXN2, NRXN3, NSDHL,
NSL1, NSMCE3, NSUN6, NTAQ1, NTHL1, NTMT1, NTNG2, NUB1, NUBP2, NUCB2, NUCKS1, NUDC, NUDCD3, NUDT1, NUDT16, NUDT18, NUDT3, NUDT4, NUDT4B, NUDT7, NUDT8, NUDT9, NUF2, NUFIP1, NUFIP2,
NUMA1, NUP107, NUP133, NUP153, NUP155, NUP188, NUP85, NUP88, NUP98, NUS1, NUTF2, NUTM1, NWD1, NXN, NYAP1, OASL, OAZ1, OAZ3, OCIAD1, OCIAD2, ODAD3, ODR4, OPLAH, ORAI1, ORMDL1,
ORMDL2, OSBP, OSBP2, OSBPL10, OSBPL1A, OSCAR, OSCP1, OSER1, OSGEPL1, OSTF1, OTUB1, OTUB2, OTUD7A, OVCA2, OXLD1, P4HA1, P4HTM, PAAT, PABPC1, PACS2, PACSIN2, PAFAH1B1, PAK1, PALLD, PAN2,
PANK1, PANK3, PANK4, PAOX, PAQR4, PARK7, PARL, PARN, PARP12, PARP16, PARP2, PARP6, PARVB, PAWR, PAX9, PAXBP1, PAXIP1, PBX1, PBX4, PCBD2, PCBP2, PCBP4, PCCB, PCDH1, PCID2,
PCLAF, PCLO, PCNA, PCNT, PCNX1, PCOLCE, PDAP1, PDCD7, PDCL3, PDE4A, PDE6D, PDF, PDGFRA, PDK1, PDK3, PDK4, PDP1, PDS5A, PDSS1, PDXDC1, PDXK, PDZD2, PDZD8, PEBP4, PEF1,
PELI1, PER1, PER2, PET100, PEX5, PFDN4, PFDN5, PGAM5, PGAP2, PGAP4, PGCKA1, PGM2, PGP, PHB2, PHC2, PHETA2, PHF1, PHF12, PHF13, PHF14, PHF23, PHF3, PHOSPHO2, PHRF1, PHTF2,
PI3, PI4KB, PIAS4, PIBF1, PICALM, PICK1, PIDD1, PIGB, PIGBOS1, PIGT, PIGW, PIK3C3, PIK3IP1, PIK3R3, PIKFYVE, PIM1, PIMREG, PIN1, PIP4K2B, PIPOX, PISD, PITPNB, PITX2, PIWIL4, PKD1,
PKM, PKMYT1, PKNOX1, PKP4, PLA2G15, PLBD1, PLCXD1, PLD6, PLEKHF2, PLEKHG2, PLEKHG6, PLEKHH3, PLEKHJ1, PLEKHM1, PLEKHM3, PLEKHO2, PLK3, PLPP1, PLXDC1, PLXNB1, PMEL, PMPCA, PMS1, PNKP, PNN,
PNO1, PNPLA8, PNPT1, POC1A, POFUT2, POGLUT1, POLB, POLD1, POLDIP2, POLDIP3, POLG, POLG2, POLH, POLL, POLM, POLR1C, POLR1D, POLR1F, POLR2B, POLR2E, POLR2I, POLR3D, POLR3E, POM121, PON2,
POP5, POP7, POR, POT1, POU2F1, PPCDC, PPCS, PPFIA3, PPFIBP1, PPFIBP2, PPIC, PPIP5K2, PPM1D, PPM1H, PPM1N, PPME1, PPOX, PPP1CB, PPP1R12C, PPP1R2, PPP1R21, PPP1R35, PPP1R3D, PPP1R3F, PPP2CA,
PPP2R1A, PPP2R3B, PPP2R5A, PPP2R5E, PPP3CA, PPP3R1, PPP4R3A, PPP4R3B, PPP6R1, PPP6R3, PPT1, PRC1, PRCC, PRDM8, PRDX1, PRDX2, PRDX4, PRELID3A, PREPL, PRKACA, PRKAG2, PRKAR1A, PRKCD, PRKCE, PRKCI,
PRKCSH, PRKRIP1, PRMT5, PROSER3, PROX1, PRPF18, PRPF19, PRPF3, PRPF40B, PRR11, PRR14, PRR14L, PRR3, PRSS16, PRTFDC1, PRXL2C, PSCA, PSIP1, PSMA2, PSMA5, PSMB10, PSMC2, PSMC6, PSMD1, PSMD12,
PSMD6, PSMD7, PSMD9, PSME1, PSME3, PSMF1, PSMG2, PSMG3, PSORS1C1, PSRC1, PSTK, PTCD2, PTCH1, PTDSS2, PTEN, PTGER4, PTGES2, PTGR2, PTK2B, PTOV1, PTP4A2, PTPN1, PTPN11, PTPN13, PTPN18,
PTPN21, PTPN23, PTPN4, PTPRE, PTPRG, PTPRH, PTPRO, PTPRZ1, PTRH1, PTRHD1, PTS, PTTG1, PUF60, PUS1, PUSL1, PVR, PWP1, PWWP2A, PWWP3A, PXYLP1, PYCR2, PYROXD1, QARS1, QNG1, QRICH1,
QTRT1, QTRT2, R3HDM1, R3HDM2, RAB10, RAB11A, RAB11B, RAB11FIP2, RAB18, RAB21, RAB23, RAB25, RAB27A, RAB28, RAB30, RAB35, RAB37, RAB3IP, RAB40C, RAB43, RAB5A, RAB5B, RAB5IF, RAB6A, RAB8A,
RABEP2, RABGAP1, RABGAP1L, RABGEF1, RACGAP1, RACK1, RAD1, RAD51AP2, RAD54B, RAD9A, RAD9B, RAET1L, RALB, RALBP1, RALGAPA2, RALGDS, RALGPS1, RANBP1, RANBP10, RANBP2, RANBP3, RAP2A, RAPGEFL1, RARRES1, RASSF1,
RASSF6, RASSF7, RB1, RBBP5, RBBP6, RBBP8, RBBP9, RBFA, RBFOX2, RBIS, RBM23, RBM27, RBM3, RBM34, RBM39, RBM42, RBM47, RBM4B, RBM6, RBM8A, RBPJ, RBPMS, RC3H2, RCAN1, RCCD1,
RCHY1, RCL1, RCN1, RCN2, RDH14, RECQL, RELT, REPIN1, RER1, RERE, RESF1, RETREG2, RETREG3, REXO1, REXO5, RFC2, RFFL, RFT1, RFTN1, RFWD3, RFX1, RFX2, RGMB, RGS16, RGS2,
RGS20, RGS5, RGS9, RGS9BP, RHBDD1, RHBDD3, RHCE, RHEBL1, RHOA, RHOB, RHOF, RHOG, RHOH, RIBC2, RILPL2, RIMOC1, RIOK2, RIOX1, RIPK1, RIT1, RITA1, RLIM, RMC1, RMDN1, RMDN2,
RMND1, RNASE3, RNASEH1, RNASEH2A, RNASEK, RNASEK-C17orf49, RND1, RNF10, RNF111, RNF123, RNF126, RNF13, RNF149, RNF157, RNF167, RNF187, RNF19A, RNF20, RNF216, RNF220, RNF25, RNF26, RNF32, RNF34, RNF5,
RNFT1, RNFT2, RNPC3, ROGDI, ROR1, RORC, RPA2, RPAIN, RPF2, RPGR, RPGRIP1L, RPL10A, RPL13, RPL13A, RPL17, RPL17-C18orf32, RPL18A, RPL21, RPL22L1, RPL23, RPL23A, RPL24, RPL26L1, RPL27, RPL29,
RPL31, RPL35, RPL35A, RPL36, RPL4, RPL41, RPL5, RPL6, RPLP1, RPLP2, RPN1, RPN2, RPP21, RPS11, RPS13, RPS14, RPS15, RPS15A, RPS16, RPS18, RPS19, RPS2, RPS20, RPS21, RPS25,
RPS27, RPS28, RPS3, RPS4X, RPS6, RPS6KA2, RPS6KA5, RPS6KB2, RPS9, RPUSD1, RPUSD3, RPUSD4, RRAGA, RRAGB, RRAGC, RRBP1, RRM1, RRM2, RRN3, RRP15, RRS1, RSBN1, RSBN1L, RSF1, RSPH1,
RSPH14, RSPH3, RSPH4A, RSRC1, RSRC2, RSRP1, RTEL1, RTEL1-TNFRSF6B, RTF2, RTKN2, RTN2, RTRAF, RTTN, RUVBL1, RWDD1, S100A11, S100A16, S100A2, S100A6, SAAL1, SACK1D, SACM1L, SAMD11, SAMD15, SAMD4B,
SAMM50, SAP30, SAR1A, SAR1B, SARNP, SART1, SASH1, SAT2, SATB2, SAXO1, SBF1, SC5D, SCAF1, SCAF11, SCAMP2, SCAMP5, SCAP, SCARB1, SCFD1, SCLT1, SCNN1A, SCOC, SCP2, SDCBP2, SDCCAG8,
SDHA, SEC11C, SEC13, SEC14L1, SEC23B, SEC24A, SEC61B, SEC63, SECISBP2, SECISBP2L, SEH1L, SEL1L, SEL1L2, SEMA3B, SEMA3C, SEMA3G, SEMA4F, SENP2, SEPTIN8, SERAC1, SERF2, SERPINB2, SERTAD1, SERTAD2, SESN3,
SET, SETD1A, SF3A2, SF3A3, SF3B1, SFPQ, SFR1, SFSWAP, SFT2D1, SFXN5, SGF29, SGK2, SGMS2, SH2B2, SH2D3C, SH2D5, SH3BGRL2, SH3BGRL3, SH3BP1, SH3D19, SH3GLB2, SH3KBP1, SH3PXD2B, SHARPIN, SHBG,
SHC1, SHC4, SHCBP1, SHKBP1, SIKE1, SIPA1L3, SIRAL1, SIRT1, SIRT2, SIRT4, SIRT6, SIVA1, SIX1, SKA1, SKA2, SKAP2, SKIC3, SKIC8, SLBP, SLC12A9, SLC15A4, SLC16A13, SLC1A3, SLC1A5, SLC22A4,
SLC24A1, SLC25A11, SLC25A12, SLC25A16, SLC25A20, SLC25A25, SLC25A36, SLC25A4, SLC25A42, SLC25A44, SLC25A53, SLC25A6, SLC27A5, SLC29A2, SLC29A3, SLC2A1, SLC2A6, SLC2A8, SLC30A10, SLC31A1, SLC33A1, SLC35A1, SLC35A2, SLC35A4, SLC35B1,
SLC35B3, SLC35D4, SLC35E2B, SLC36A4, SLC38A1, SLC38A10, SLC38A9, SLC39A1, SLC39A11, SLC39A5, SLC39A8, SLC3A2, SLC41A2, SLC43A2, SLC44A1, SLC44A2, SLC44A4, SLC46A3, SLC4A1AP, SLC4A2, SLC52A3, SLC5A6, SLC60A1, SLC61A1, SLC6A6,
SLC71A3P, SLC9A1, SLF1, SLFN12, SLPI, SLU7, SLX9, SMAD1, SMAD3, SMAD7, SMARCA4, SMARCAD1, SMARCAL1, SMARCD2, SMC1B, SMCO4, SMG5, SMG7, SMG8, SMG9, SMIM15, SMIM26, SMIM29, SMIM30, SMIM31,
SMIM7, SMNDC1, SMPD1, SMPD3, SMTN, SMU1, SMUG1, SMYD5, SNAP23, SNAP47, SNAPC3, SNAPC5, SNIP1, SNRNP48, SNRPA1, SNRPD1, SNRPE, SNX1, SNX11, SNX16, SNX17, SNX3, SNX4, SNX5, SNX8,
SOCS1, SOCS4, SOCS7, SOD2, SOX14, SP1, SP2, SP8, SPACA5, SPAG16, SPAG4, SPAG5, SPAG7, SPART, SPAST, SPATA13, SPATA2, SPATS2L, SPC25, SPCS2, SPCS3, SPDL1, SPEF2, SPEN, SPG11,
SPINT2, SPNS1, SPOUT1, SPPL3, SPRED2, SPRING, SPRR2A, SPRTN, SPRYD3, SPRYD7, SPSB3, SPTAN1, SPTBN4, SPTLC1, SPTLC2, SPTY2D1, SQSTM1, SRA1, SRCAP, SRCIN1, SREBF2, SREK1, SRGAP1, SRI, SRP14,
SRP9, SRPRA, SRPRB, SRRD, SRRM5, SRRT, SRSF10, SRSF11, SRSF5, SS18L2, SSBP2, SSNA1, SSR4, SSX2IP, ST20, ST3GAL2, ST3GAL3, ST7, STAM2, STAP2, STARD10, STARD3NL, STARD5, STARD6, STARD7,
STARD9, STAT1, STAT6, STEAP1, STIL, STIP1, STK11, STK11IP, STK17A, STK36, STK39, STK40, STMN3, STPG2, STPG4, STRADB, STRIP1, STX10, STX12, STX18, STX2, STX4, STXBP2, STXBP4, STYXL1,
SUCLG1, SUDS3, SUGP1, SULF2, SULT2B1, SUMF1, SUPT5H, SUPT7L, SURF1, SURF2, SUSD6, SVIL, SWAP70, SYAP1, SYCE2, SYMPK, SYN2, SYNGAP1, SYNJ2BP, SYNJ2BP-COX16, SYPL1, SYT12, SYT8, SYTL2, SYVN1,
SZT2, TAB1, TACC2, TADA2B, TAF1D, TAF3, TAF4B, TAF5, TAFA2, TAGLN2, TANGO2, TANK, TAOK3, TAPBPL, TARDBP, TARS2, TASOR2, TATDN3, TBC1D10B, TBC1D19, TBC1D2, TBC1D22A, TBC1D2B, TBC1D30, TBC1D31,
TBC1D32, TBCB, TBCD, TBCEL, TBK1, TC2N, TCAIM, TCEA1, TCERG1, TCF12, TCF19, TCF3, TCF7L1, TCFL5, TCHP, TCP1, TCTA, TCTN3, TDRKH, TEAD1, TEAD3, TECR, TEDC1, TEF, TEPSIN,
TERF1, TEX48, TFG, TGFA, TGFBI, TGIF1, TGOLN2, THAP1, THAP12, THAP5, THAP6, THAP7, THAP8, THBS3, THOC2, THOC3, THRAP3, THSD4, THUMPD1, THYN1, TIAL1, TICAM2, TIFA, TIGD4, TIMM10B,
TIMM22, TIMM44, TIMM8A, TIMMDC1, TIMP3, TIPARP, TIPIN, TIPRL, TJP1, TJP2, TK2, TKT, TLCD3B, TLDC2, TLE3, TLE4, TLE6, TLR5, TM2D3, TM4SF1, TM7SF3, TMA7, TMBIM6, TMED1, TMED2,
TMED7, TMED8, TMEM102, TMEM105, TMEM106C, TMEM115, TMEM116, TMEM120A, TMEM121B, TMEM126A, TMEM131, TMEM134, TMEM135, TMEM138, TMEM140, TMEM14B, TMEM160, TMEM167B, TMEM170A, TMEM175, TMEM177, TMEM179B, TMEM18, TMEM184C, TMEM185B,
TMEM200B, TMEM208, TMEM209, TMEM218, TMEM219, TMEM223, TMEM232, TMEM245, TMEM248, TMEM250, TMEM259, TMEM260, TMEM38A, TMEM39A, TMEM39B, TMEM44, TMEM45A, TMEM50A, TMEM52, TMEM60, TMEM67, TMEM79, TMEM87A, TMEM87B, TMEM94,
TMEM9B, TMOD2, TMX2, TNC, TNFAIP8, TNFRSF10B, TNFRSF21, TNFSF9, TNKS, TNNT1, TNPO1, TNPO3, TOB1, TOE1, TOM1L2, TOMM20L, TOMM22, TOMM40, TOMM40L, TOP2A, TOR1A, TOR1AIP1, TOR3A, TP53BP2, TPCN1,
TPD52L1, TPGS1, TPK1, TPM1, TPMT, TPR, TPRA1, TPRG1, TPRN, TPX2, TRAF2, TRAF4, TRAJ7, TRAK2, TRAM1L1, TRAP1, TRAPPC3, TRAPPC4, TRAPPC6B, TRAPPC9, TRDMT1, TRIB3, TRIM26, TRIM28, TRIM29,
TRIM31, TRIM46, TRIM5, TRIM56, TRIO, TRIP10, TRIP4, TRIR, TRIT1, TRMT1, TRMT10C, TRMT2A, TRMT44, TRMT61B, TRMU, TRNT1, TRPC4AP, TRPM7, TSACC, TSC2, TSC22D1, TSEN54, TSFM, TSG101, TSGA10,
TSLIG3C, TSNARE1, TSNAX, TSNAX-DISC1, TSNAXIP1, TSPAN1, TSPAN10, TSPAN13, TSPAN33, TSPAN8, TSPYL1, TSR1, TSR2, TSSC4, TSTD2, TTBK2, TTC1, TTC13, TTC16, TTC17, TTC19, TTC21A, TTC21B, TTC22, TTC23,
TTC39B, TTC4, TTC5, TTF1, TTLL4, TTLL6, TTPAL, TUBB, TUBB4B, TUBG1, TUBG2, TUBGCP5, TVP23B, TXK, TXLNA, TXLNG, TXN2, TXNDC11, TXNDC16, TXNL1, TXNL4A, TXNL4B, TXNRD1, TYK2, TYMS,
TYW1, TYW1B, TYW5, U2SURP, UBA1, UBB, UBC, UBE2B, UBE2D3, UBE2E3, UBE2I, UBE2N, UBE2O, UBE2S, UBE2Z, UBE3C, UBE4A, UBE4B, UBFD1, UBIAD1, UBL3, UBN1, UBN2, UBOX5, UBQLN4,
UBR4, UBR5, UBTD1, UBTF, UBXN2B, UBXN4, UBXN6, UBXN8, UCP2, UFL1, UFSP2, UGCG, UGDH, UGGT1, UGP2, UGT1A1, ULBP3, ULK4, UNC45A, UNC93B1, UNG, UPF2, UPP2, UQCC5, UQCR10,
UQCRC1, UQCRH, URB2, URM1, UROS, USE1, USO1, USP15, USP19, USP24, USP28, USP3, USP30, USP36, USP38, USP39, USP8, UTP14A, UTP18, UTP20, UTP4, UVSSA, UXS1, VAMP1, VAMP8,
VARS2, VAV3, VCPIP1, VCPKMT, VDR, VEGFA, VEZT, VGF, VGLL4, VHL, VILL, VIPR1, VMA12, VOPP1, VPS18, VPS26A, VPS26C, VPS29, VPS33A, VPS35L, VPS37B, VPS39, VPS41, VPS45, VPS52,
VPS54, VPS72, VPS8, VRK1, VRK2, VTA1, VWA7, VWA8, WAC, WARS2, WASF2, WASHC2A, WASHC2C, WASHC4, WBP1, WBP2, WDHD1, WDPCP, WDR25, WDR26, WDR3, WDR53, WDR54, WDR55, WDR59,
WDR62, WDR77, WDR82, WDTC1, WFS1, WIPF2, WIPI1, WIPI2, WNT2B, WNT8A, WRAP53, WSB2, WWOX, XAB2, XPO1, XPO5, XPOT, XRCC3, XRRA1, XTBD1, XXYLT1, XYLB, YAP1, YBX3, YIPF3,
YJU2B, YKT6, YPEL5, YTHDC1, YTHDC2, YTHDF3, YWHAB, YWHAE, YWHAQ, YY1AP1, ZBED11, ZBED4, ZBTB1, ZBTB17, ZBTB3, ZBTB33, ZBTB38, ZBTB44, ZBTB48, ZBTB49, ZBTB7C, ZBTB9, ZC2HC1C, ZC3H12A, ZC3H14,
ZC3H18, ZC3H6, ZCCHC4, ZCCHC7, ZCCHC8, ZCWPW2, ZDHHC16, ZDHHC17, ZDHHC5, ZDHHC7, ZFAND2B, ZFAND6, ZFC3H1, ZFHX3, ZFP1, ZFP37, ZFPL1, ZFPM1, ZFYVE21, ZFYVE26, ZKSCAN5, ZMAT2, ZMAT5, ZMYM1, ZMYM2,
ZMYND12, ZNF106, ZNF107, ZNF114, ZNF117, ZNF138, ZNF169, ZNF180, ZNF182, ZNF195, ZNF212, ZNF213, ZNF217, ZNF219, ZNF248, ZNF250, ZNF253, ZNF26, ZNF266, ZNF280D, ZNF281, ZNF282, ZNF286A, ZNF3, ZNF33B,
ZNF354B, ZNF384, ZNF391, ZNF397, ZNF398, ZNF41, ZNF410, ZNF417, ZNF423, ZNF426, ZNF438, ZNF441, ZNF444, ZNF445, ZNF451, ZNF484, ZNF487, ZNF490, ZNF500, ZNF507, ZNF526, ZNF554, ZNF555, ZNF561, ZNF563,
ZNF576, ZNF581, ZNF584, ZNF586, ZNF589, ZNF594, ZNF608, ZNF611, ZNF614, ZNF621, ZNF622, ZNF623, ZNF627, ZNF638, ZNF644, ZNF646, ZNF654, ZNF655, ZNF668, ZNF669, ZNF672, ZNF678, ZNF684, ZNF687, ZNF689,
ZNF695, ZNF70, ZNF704, ZNF707, ZNF721, ZNF764, ZNF77, ZNF774, ZNF775, ZNF782, ZNF784, ZNF786, ZNF791, ZNF8, ZNF805, ZNF81, ZNF823, ZNF837, ZNF843, ZNF860, ZNHIT3, ZNRF1, ZRANB3, ZSCAN20, ZSCAN26,
ZSWIM1, ZSWIM3, ZSWIM4, ZSWIM7, ZSWIM8, ZW10, ZWILCH, ZWINT, ZYX, ZZZ3

Transcription factor: GLI2 (GLI family zinc finger 2)
